# vasculogenesis

Organism: Danio rerio
Source: FishEnrichr library Phenotype GeneRIF
Set type: genes linked to the term through PubMed papers that mention both

Genes (10):
cdh5 ctnnb1 vegfaa wnt8a 192346 fli1rs lef1 fli1 f10 etsrp
